sphingomyelin metabolic process (GO:0006684)
Caenorhabditis elegans, WormEnrichr library GO Biological Process GeneRIF Predicted zscore

Set type: genes predicted for the term from their co-expression with genes already linked to it

Genes (200):
aagr-2 acl-8 acly-1 acly-2 aco-2 acs-13 acs-19 adpr-1 agef-1 app-1 asah-1 asah-2 asm-2 asp-3 asp-5 bath-40 bgal-2 bris-1 C01F1.6 C10G11.6 C13B4.1 C17H12.2 cand-1 cbd-1 cdap-2
cept-2 cest-13 cest-31 cgh-1 chc-1 cht-3 clh-6 cmtr-1 cnt-1 cogc-1 cpr-6 ctps-1 cul-3 cyld-1 cyp-14A2 cyp-34A9 dab-1 dagl-2 dgk-4 dhhc-8 disl-2 dock-11 dpf-5 egl-4 epg-3
erfa-3 F25G6.9 F41H10.3 F42G2.5 F43C11.7 F44E7.4 F45F2.10 F54E12.2 F56C9.10 farl-11 fat-2 fat-6 fnip-2 fshr-1 gba-4 gdh-1 gla-3 gld-1 gld-4 gldi-2 gon-2 gpdh-3 gsy-1 hpo-11 hpo-27
hrde-1 hum-1 ikke-1 ilcr-2 ima-2 imph-1 inpp-4B ints-1 ipla-1 K12H4.7 kdin-1 lin-41 M01F1.4 M106.2 M106.3 marc-6 mars-1 mma-1 mogs-1 mrp-4 mrp-7 mtm-10 nhl-2 npp-12 npp-14
npp-9 nte-1 obr-1 ogdh-1 pad-1 par-3 par-4 pgm-1 phka-1 phkg-1 pifk-1A pigk-1 pipp-4P pitr-1 pod-1 pod-2 pph-5 ppk-3 ppm-1.A ppw-1 psme-4 ptc-1 ptpn-22 puf-8 pygl-1
R10E8.6 R10H10.7 rabx-5 rbc-2 rde-12 reps-1 rev-3 rle-1 rme-1 rme-8 rml-1 rpn-1 rskn-1 scav-2 scpr-1 skih-2 slfl-5 slmp-1 smf-3 snf-6 snx-3 spl-3 sqv-5 sqv-6 suco-1
T04A8.7 T05H10.1 T21H3.1 T23B12.6 T28F3.8 tat-5 tbc-14 tcc-1 tkt-1 top-3B tre-2 trpp-8 tsn-1 ttc-7 txt-4 uba-1 ubxn-3 ufd-3 usp-4 usp28 vacl-14 vha-7 vit-1 vit-2 vit-3
vit-4 vit-5 vit-6 vps-11 vps-13A vps-13D vps-35 vps-54 wago-1 wrn-1 xpd-1 Y37E3.17 Y39A1A.22 Y40H7A.10 Y41D4B.4 Y53F4B.18 Y54E2A.4 Y54G11A.1 Y56A3A.16 Y59A8B.21 Y65A5A.2 Y71F9B.6 ZK688.5 zyg-11 zyg-9
